# DUSP5

Organism: Homo sapiens
Source: Harmonizome dataset Pathway Commons Protein-Protein Interactions
Set type: interacting protein
Association: protein-protein associations from low-throughput or high-throughput protein-protein interaction data
Measurement: association by data aggregation

dual specificity phosphatase 5. The protein encoded by this gene is a member of the dual specificity protein phosphatase subfamily. These phosphatases inactivate their target kinases by dephosphorylating both the phosphoserine/threonine and phosphotyrosine residues. They negatively regulate members of the mitogen-activated protein (MAP) kinase superfamily (MAPK/ERK, SAPK/JNK, p38), which are associated with cellular proliferation and differentiation. Different members of the family of dual specificity phosphatases show distinct substrate specificities for various MAP kinases, different tissue distribution and subcellular localization, and different modes of inducibility of their expression by extracellular stimuli. This gene product inactivates ERK1, is expressed in a variety of tissues with the highest levels in pancreas and brain, and is localized in the nucleus. [provided by RefSeq, Jul 2008] (NCBI Entrez Gene Database, 1847)

Genes (4):
UBC MAPK1 ELAVL1 MAPK3

Link: http://www.ncbi.nlm.nih.gov/gene/1847
